Compounds and their targets, Probes & Drugs
Organism: Homo sapiens
Each line gives the genes, then the name.

CA2 (biochemical pActivity 6.8) -> PD180027
CA2 (biochemical pActivity 6.82) -> PD217656
CA2 (biochemical pActivity 6.82) -> PD218134
CA2 (biochemical pActivity 6.83); CA1 (biochemical pActivity 6.76) -> PD129787
CA2 (biochemical pActivity 6.83); CA1 (biochemical pActivity 6.81) -> Piperidine sulfonamide
CA2 (biochemical pActivity 6.85); POL (biochemical pActivity 8.49) -> A-77003
CA2 (biochemical pActivity 6.86) -> PD217977
CA2 (biochemical pActivity 6.86); STS (biochemical pActivity 7.41; cellular pActivity 7.41); CYP19A1 (biochemical pActivity 9.09; cellular pActivity 9.09) -> PD005975
CA2 (biochemical pActivity 6.87) -> Sulfamic acid chroman-2-ylmethyl ester
CA2 (biochemical pActivity 6.87); ALPL (biochemical pActivity 7.12); IAP (biochemical pActivity 6.85) -> PD217195
CA2 (biochemical pActivity 6.88); CA1 (biochemical pActivity 4.64) -> PD218559
CA2 (biochemical pActivity 6.9); CA1 (biochemical pActivity 4.62) -> PD218659
CA2 (biochemical pActivity 6.91) -> FHxSA
CA2 (biochemical pActivity 6.92) -> PD218306
CA2 (biochemical pActivity 6.94); CA4 (biochemical pActivity 6.48); CA1 (biochemical pActivity 5.82) -> PD180706
CA2 (biochemical pActivity 7.06); CA1 (biochemical pActivity 7.1); PTGS2 (biochemical pActivity 5.47) -> PD181774
CA2 (biochemical pActivity 7.17) -> PD218237
CA2 (biochemical pActivity 7.29); CA9 (biochemical pActivity 6.87); CA1 (biochemical pActivity 5.48) -> PD181391
CA2 (biochemical pActivity 7.32); CA12 (biochemical pActivity 6.82); CA9 (biochemical pActivity 6.62) -> WAY-350418
CA2 (biochemical pActivity 7.36); CA12 (biochemical pActivity 7.6) -> PD217366
CA2 (biochemical pActivity 7.42) -> PD181547
CA2 (biochemical pActivity 7.43) -> RWJ 37947
CA2 (biochemical pActivity 7.46); IAP (biochemical pActivity 4.93) -> PD217307
CA2 (biochemical pActivity 7.51); CA1 (biochemical pActivity 7.32) -> WAY-346114
CA2 (biochemical pActivity 7.52); CA4 (biochemical pActivity 7.18); CA1 (biochemical pActivity 7.62) -> PD218217
CA2 (biochemical pActivity 7.53; cellular pActivity 4.01) -> PD217778
CA2 (biochemical pActivity 7.56) -> PD216833
CA2 (biochemical pActivity 7.57); CA9 (biochemical pActivity 7.19); CA1 (biochemical pActivity 7.13) -> PD181444
CA2 (biochemical pActivity 7.57); CYP19A1 (biochemical pActivity 7.0; cellular pActivity 7.0); STS (biochemical pActivity 6.64; cellular pActivity 6.6) -> PD005974
CA2 (biochemical pActivity 7.68) -> PD218940
CA2 (biochemical pActivity 7.68); LMNA (biochemical pActivity 6.65); TSHR (biochemical pActivity 5.8) -> PD062929
CA2 (biochemical pActivity 7.73); CA4 (biochemical pActivity 7.46); CA1 (biochemical pActivity 6.21) -> PD082035
CA2 (biochemical pActivity 7.77; cellular pActivity 4.23) -> PD216757
CA2 (biochemical pActivity 7.8); CA1 (biochemical pActivity 7.7) -> N-(4-cyanophenyl)sulfamide
CA2 (biochemical pActivity 7.85) -> PD005532
CA2 (biochemical pActivity 8.05); CA4 (biochemical pActivity 7.72); CA1 (biochemical pActivity 7.16) -> PD182827
CA2 (biochemical pActivity 8.07) -> PD179985
CA2 (biochemical pActivity 8.08); CA9 (biochemical pActivity 7.88); CA1 (biochemical pActivity 6.87) -> PD188544
CA2 (biochemical pActivity 8.1) -> Benzofuransulfonamide
CA2 (biochemical pActivity 8.28) -> Benzothiophenesulfonamide
